Activation of GABAB receptors
Homo sapiens, Harmonizome dataset Reactome Pathways 2014

Link: http://www.reactome.org/PathwayBrowser/#/R-HSA-991365
Set type: pathway

Genes (39):
GNG2, ADCY8, GNG8, KCNJ15, GNG5, ADCY7, GNB1, GNAI1, GNGT2, GABBR1, ADCY3, GNGT1, GNAI2, GNG4, GNG12, ADCY6, ADCY4, GNG7, KCNJ4, KCNJ10, GNG10, ADCY1, GNB2, KCNJ9, KCNJ16,
ADCY9, KCNJ12, KCNJ3, KCNJ2, ADCY5, GNAI3, GNAT3, GNG3, GNB3, KCNJ6, KCNJ5, GNAL, GABBR2, ADCY2
